# LAMTOR5 (late endosomal/lysosomal adaptor, MAPK and MTOR activator 5)

Organism: Homo sapiens
Source: LncTarD

Positively regulated targets (1):
- DLEU2 (deleted in lymphocytic leukemia 2): Hepatocellular carcinoma, transcriptional regulation, viral replication(+); PMID 32114505
